Organism: Homo sapiens
Source: Harmonizome dataset GDSC Cell Line Gene Expression Profiles
Set type: cell line
Association: gene-cell line associations by differential expression of gene across cell lines
Measurement: gene expression by microarray

High expression (223):
LILRA4, KLRD1, GPR183, IFNA2, STAG3, SCML1, GUCY1B1, EBI3, IL7, AGPAT5, PTAFR, TBXT, ASPA, CCL4, TNFSF14, F13A1, DARS1, DPPA4, KCNMB1, SMR3A, CYP7B1, POMP, DNAI2, DMAC2L, TTF2,
IL18RAP, IGHG1, DNAH7, CRTAM, CBLB, SERPINB10, NFKB1, SSX1, MYLIP, ENTPD1, FCER2, THOC7, GIMAP4, LAIR2, NCF2, CACNG3, PLEK, BCL2A1, CRYBB3, PSIP1, NPR3, TNFSF4, MBD5, SLAMF1, RAP1A,
TFAM, COMMD8, NFKBIE, LIN7A, HLA-DRB6, IFNA1, EIF2AK2, DUSP2, CD80, BID, SUB1, PFN1, EIF1AY, NR3C1, CD40, CR2, GBA3, HNF4G, MS4A1, IKZF2, IL3RA, PLD1, FGR, CD38, MSL3,
LHCGR, CD86, CRLF2, SERPINB2, C1QBP, DNAJB14, GAS2, CD300A, PILRA, LSM6, HLA-DQB1, PTPN22, CEPT1, NAALAD2, IGKC, PARVB, NBN, TREX1, LY75, RAN, SFPQ, SP140, ALOX5AP, PAPOLB, CCL20,
SAMSN1, HLA-DRB4, NMUR1, LY86, RGS1, ZC3H7A, HOXB1, ANO3, PSMA4, DNASE1L3, XCL2, DNAH9, IL16, ZNF267, GHR, RPGR, CCR7, DTNB, CCR6, AQP9, PLAC8, TRAC, UPB1, CCL22, LEP,
IL27RA, ACTR3, ATIC, ACKR3, STAP1, UNC119, NRAP, CEP83, HHCM, ATP11B, STAT4, PPP1R2C, COX17, SP110, HLA-DRB1, PMVK, MTMR4, PADI4, GUCY1A1, LIAS, LTA, FAS, PIK3CD, PDE6C, CREB5,
CD48, UGT2B17, PHKG1, APOBEC3G, HLA-DQA1, CSK, PPID, PSMB8, CCDC28B, MKNK2, GIMAP5, PKP4, SLCO5A1, NAP1L1, TRAF1, IGHV1-69, TNFRSF8, NFKBIB, NOC3L, SNX11, IFIH1, EMID1, GRM4, DUSP22, TREM1,
GVINP1, LILRB1, USP15, PRPSAP2, TFEB, HLA-DRA, CD200, MNDA, PRKCH, CCL5, TLR1, BIRC3, AIMP1, OPRPN, IFI44L, LGTN, LAP3, GADD45B, ADAM21, P2RY10, ITGA9, RHOG, GNGT2, SS18L2, PSMB9,
PLA1A, ZBTB32, TLR7, NCR1, CMPK1, DENND4A, HLA-DPA1, PTPRG, GIMAP6, FNBP1, BLNK, SNRPD1, SMARCA2, CLDN14, TRAF3IP3, IPCEF1, PLAAT2, SPAG8, GPR65, BATF3, MEF2C, SIRPG, H3C3

Low expression (291):
REXO2, ANKMY2, MED13L, ACVR1B, GALNS, CERS2, COL11A2, FOXO3, BCL6, HOMER3, SCAPER, SLC35D2, KIF3C, UNC13B, DNAJC6, PINK1, NEDD4, PRKCI, H1-10, MITF, PICALM, PLSCR4, CAMK2N1, RAB40B, CBFA2T2,
RAB5C, IL11RA, DYNC1LI2, ARHGAP29, RAB6A, ASB13, DDAH2, GIPC1, PAPPA2, SPHAR, TESK1, ITGB1, SCAMP1, DOLK, APOOL, ACVR1, PHLPP1, HDAC7, TCF7L2, DUSP6, KIAA0485, SORT1, IRS1, HPCAL1, STXBP1,
ITM2B, IRX5, ACO1, ACOX3, ADM, LRRC59, UNC45A, TSPAN13, MEGF9, RBFOX2, OSBPL1A, VAMP3, CXADR, KLRA1P, CDIPT, MNT, CAV2, S100A13, PPP3CA, PRKACB, SLC49A3, SPPL2B, CTIF, GANAB, TM9SF1,
SLC6A8, BZW2, CTSL, CLPTM1, TRIM45, ARVCF, KIT, IGF1R, RCOR1, KIF1B, ZIM2, CD207, SCARB2, ENAH, ZER1, ABCA2, CBS, PLA2G4B, RAB11FIP5, SATL1, TGFB1I1, SERINC5, EPHX1, SAR1A, ACTN1,
MBTPS1, ZNF16, HRH4, LRRC31, PPP1R14D, PEPD, NOMO2, CLN8, TMEM115, ZNF34, HSD17B1, CCSER2, STX3, SNTA1, B3GNT1, ATP6V0C, BEX3, MAP4K3, DEFA4, YPEL5, TBC1D16, RIN1, NUAK1, ALDH7A1, WLS,
TP53BP2, NFATC4, RSPH14, DHDDS, GRIN2B, RHBDF1, SLC25A24, PSG6, CDRT4, ATP6AP1, SATB2, PIGK, MECP2, TMEM53, ABCC5, BGLAP, SYNM, SLIT1, PLXND1, TBX19, PRSS23, KLF9, ACACB, PXN, FKBP1B,
PRCP, ITSN1, CDR2L, H2BC21, CALU, DNAL4, DSG2, PLA2G15, RIMS3, DOHH, TSKU, MOSPD3, SEMA4F, B9D1, AHDC1, ABCB9, SNPH, XK, PTPRF, RIPK1, LAPTM4B, PDZD2, AMIGO2, TCEAL2, OS9,
PLPP2, ZBTB20, SERPINB6, SHTN1, MADD, TUFT1, TSKS, CSPG5, SFXN3, DCTN2, COLQ, ZNF467, RAB4A, CORO1B, SCAND2P, DOCK5, STAB1, SNHG14, GABARAPL1, CRYL1, KLF11, MYL10, MRTFB, IL20RA, RGL2,
BTBD3, GTF2IRD1, STUB1, SMAD1, YIPF6, OAT, EIF2B4, PLD3, PBLD, OSBPL10, TACC2, CDC42EP1, HECW1, NDFIP1, TXNRD3, RFK, SASH1, BICRA, CTSD, PITX2, NQO2, KLF7, COPA, HYI, NDRG4,
PADI1, RHOB, FABP2, ACR, OTUB2, RCAN1, TULP3, POSTN, PPFIA3, EPB41L1, TJP1, PIK3R2, ADGRL1, FEZ2, SECTM1, TPM1, APLP2, ZCCHC14, CELSR3, SRGAP3, CTSF, NSF, OAZ3, BMP6, KLK6,
KBTBD2, CRISPLD2, KEL, ZNF768, CYB5R1, DIP2C, CLDN11, ZNF606, ACSL6, IFT52, VAT1, GYG2, EIF5A2, KDELR1, SIGMAR1, IMPA2, NDRG1, SLC25A15, COMMD1, DYNC1H1, EEF1AKMT3, IL11, PIP4K2C, PAK4, ROCK2,
MAP4K4, NCOA1, ZFPL1, PHYH, RAP1GAP, RCN2, TSPAN6, ZNF639, MATN2, BLCAP, NAA30, AK1, ECI2, ADORA2B, TUT4, RUSC1

Gene set: HC-1
disease: leukemia, hairy cell (Cell Line Ontology, CLO_0003627)
